chronic granulomatous disease
Danio rerio, Alliance of Genome Resources disease annotations

A phagocyte bactericidal dysfunction characterized by an inability to resist repeated infectious diseases and a tendency to develop chronic inflammation. Life-threatening recurrent fungal and bacterial infections affecting the skin, lungs, liver, lymph nodes, and bones may occur along with swollen areas of inflamed tissues known as granulomas that can be widely distributed.

Identifier: DOID:3265
Synonyms: autosomal recessive chronic granulomatous disease; Bridges-Good syndrome; CGD; chronic granulomatous diseases; congenital dysphagocytosis; Quie syndrome
Parent terms: is a phagocyte bactericidal dysfunction
Child terms with annotated genes: autosomal recessive chronic granulomatous disease 2 (1); autosomal recessive chronic granulomatous disease 1 (1); autosomal recessive chronic granulomatous disease 4 (1); autosomal recessive chronic granulomatous disease 3 (1); X-linked chronic granulomatous disease (1); autosomal recessive chronic granulomatous disease 5 (1); combined cellular and humoral immune defects with granulomas (2)
Evidence codes: IEA electronic annotation; TAS traceable author statement

Associated genes (8):
- cybb (cytochrome b-245 beta chain): implicated via orthology, IEA based on CYBB (Hsa)
- ifng1r (interferon gamma related): implicated via orthology, IEA based on IFNG (Hsa)
- ifng1 (interferon gamma 1): implicated via orthology, IEA based on IFNG (Hsa)
- ncf1 (neutrophil cytosolic factor 1): implicated via orthology, IEA based on NCF1 (Hsa)
- tlr5b (toll-like receptor 5b): marker via orthology, IEA based on TLR5 (Hsa)
- tlr9 (toll-like receptor 9): marker via orthology, IEA based on TLR9 (Hsa)
- cyba (cytochrome b-245 alpha chain): implicated, TAS (sa11798) PMID:31722976; TAS (sa11798) PMID:32269156 | implicated via orthology, IEA based on CYBA (Hsa)
- tlr5a (toll-like receptor 5a): marker via orthology, IEA based on TLR5 (Hsa)

Further genes annotated to more specific terms (5):
- rag2 (recombination activating gene 2)
- ncf4 (neutrophil cytosolic factor 4)
- rag1 (recombination activating 1)
- cybc1 (cytochrome b-245 chaperone 1)
- ncf2 (neutrophil cytosolic factor 2)
